Severe psychomotor retardation
Homo sapiens, Enrichr library DisGeNET

Set type: genes associated with a disease
Resource: https://www.disgenet.org

Genes (65):
SLC16A2 GNPTAB SOX5 RNASEH2C PMPCA RPS6KA3 ZNF335 TSEN54 PEX3 EIF2S3 FGFR3 RNASEH2A STAMBP PEX2 DYM PLOD1 GLUL FIG4 ARX ADSL ERCC1 PEX14 MECP2 ERCC2 PEX11B
PEX1 PEX5 PEX19 PEX10 SLC25A19 PEX12 SEPSECS NIN ACO2 KCNJ6 KCTD3 SLC9A6 ACOX1 PIGN SCO2 ERCC6 ARID1A ASXL3 DPM1 PEX6 PEX26 VPS11 BUB1B RAB3GAP2 DYRK1A
CSTB NTRK2 STXBP1 POMGNT1 PEX13 PEX16 LAMB1 ERCC5 SEMA5A CTNND2 LIAS TBR1 NEXMIF CASK EMG1
